# regulation of melanin biosynthetic process

Organism: Homo sapiens
Source: Harmonizome dataset GO Biological Process Annotations 2025
Set type: biological process
Association: gene-biological process associations from curated gene annotations
Measurement: association by literature curation

Any process that alters the frequency, rate or extent of the chemical reactions and pathways resulting in the formation of melanin. (Gene Ontology, GO_0048021)

Genes (10):
- APPL1 (adaptor protein, phosphotyrosine interacting with PH domain and leucine zipper 1)
- ATP7A (ATPase copper transporting alpha)
- CDH15 (cadherin 15)
- CTNS (cystinosin, lysosomal cystine transporter)
- GIPC1 (GIPC PDZ domain containing family member 1)
- MFSD12 (major facilitator superfamily domain containing 12)
- OPN3 (opsin 3)
- RAPGEF2 (Rap guanine nucleotide exchange factor 2)
- TYRP1 (tyrosinase related protein 1)
- ZEB2 (zinc finger E-box binding homeobox 2)

Link: http://amigo.geneontology.org/amigo/term/GO:0048021
